abnormal mature ovarian follicle morphology
Mus musculus, Mouse Genome Informatics, Mammalian Phenotype annotations of single-gene genotypes

any structural anomaly in the ovarian follicle that is ready for ovulation and presents a blanched spot (the follicular stigma) where the graafian follicle is about to rupture on the surface of the ovary; a first maturation (meiotic) division of the primary oocyte usually occurs just prior to rupture of the follicle

Identifier: MP:0009364
Parent terms: is a abnormal ovarian follicle morphology
Child terms with annotated genes: decreased mature ovarian follicle number (68); increased mature ovarian follicle number (4)

Genes whose perturbation gives this phenotype (1):
- Cyp19a1 (cytochrome P450, family 19, subfamily a, polypeptide 1): Cyp19a1<tm1Esi>/Cyp19a1<tm1Esi> PMID:12205030

Further genes annotated to more specific terms (72):
- Esr1 (estrogen receptor 1 (alpha))
- Lhb (luteinizing hormone beta)
- Helq (helicase, POLQ-like)
- Mcm8 (minichromosome maintenance 8 homologous recombination repair factor)
- Selenbp1 (selenium binding protein 1)
- Slx4 (SLX4 structure-specific endonuclease subunit)
- Egr1 (early growth response 1)
- Prkaa1 (protein kinase, AMP-activated, alpha 1 catalytic subunit)
- Sod1 (superoxide dismutase 1, soluble)
- Cdk6 (cyclin dependent kinase 6)
- Kl (klotho)
- Irs2 (insulin receptor substrate 2)
- Esr2 (estrogen receptor 2 (beta))
- Vgf (VGF nerve growth factor inducible)
- Sfrp4 (secreted frizzled-related protein 4)
- Inhba (inhibin beta-A)
- Syce1 (synaptonemal complex central element protein 1)
- Rad21l (RAD21-like (S. pombe))
- Immp2l (IMP2 inner mitochondrial membrane peptidase-like (S. cerevisiae))
- Fshr (follicle stimulating hormone receptor)
- Apc (APC, WNT signaling pathway regulator)
- Gnrhr (gonadotropin releasing hormone receptor)
- Npc1 (NPC intracellular cholesterol transporter 1)
- Csf2 (colony stimulating factor 2 (granulocyte-macrophage))
- Taf4b (TATA-box binding protein associated factor 4b)
- Zcchc8 (zinc finger, CCHC domain containing 8)
- Hmmr (hyaluronan mediated motility receptor (RHAMM))
- Lepr (leptin receptor)
- Fancm (Fanconi anemia, complementation group M)
- Zfx (zinc finger protein X-linked)
- Rspo1 (R-spondin 1)
- Fanca (Fanconi anemia, complementation group A)
- Adamts1 (ADAM metallopeptidase with thrombospondin type 1 motif 1)
- Ubb (ubiquitin B)
- Meiosin (meiosis initiator)
- Smc1b (structural maintenance of chromosomes 1B)
- Kiss1 (KiSS-1 metastasis-suppressor)
- Nr2c2 (nuclear receptor subfamily 2, group C, member 2)
- Cyp27b1 (cytochrome P450, family 27, subfamily b, polypeptide 1)
- Stra8 (stimulated by retinoic acid gene 8)
- Abhd2 (abhydrolase domain containing 2)
- Lats1 (large tumor suppressor)
- Crybb2 (crystallin, beta B2)
- Fzd1 (frizzled class receptor 1)
- Lhcgr (luteinizing hormone/choriogonadotropin receptor)
- Ghr (growth hormone receptor)
- Stk35 (serine/threonine kinase 35)
- Fads2 (fatty acid desaturase 2)
- Ccs (copper chaperone for superoxide dismutase)
- Hsf2 (heat shock factor 2)
- Tbpl2 (TATA box binding protein like 2)
- Zcwpw1 (zinc finger, CW type with PWWP domain 1)
- Fancd2 (Fanconi anemia, complementation group D2)
- Spo11 (SPO11 initiator of meiotic double stranded breaks)
- Cga (glycoprotein hormones, alpha subunit)
- Kiss1r (KISS1 receptor)
- Pgr (progesterone receptor)
- Syce3 (synaptonemal complex central element protein 3)
- Gja1 (gap junction protein, alpha 1)
- Csf1 (colony stimulating factor 1 (macrophage))
- Gdf9 (growth differentiation factor 9)
- Vdr (vitamin D (1,25-dihydroxyvitamin D3) receptor)
- Bax (BCL2-associated X protein)
- Ewsr1 (Ewing sarcoma breakpoint region 1)
- Arid5b (AT-rich interaction domain 5B)
- Fshb (follicle stimulating hormone beta)
- Kpna1 (karyopherin subunit alpha 1)
- Foxo3 (forkhead box O3)
- Bmi1 (Bmi1 proto-oncogene, polycomb ring finger)
- Dazap1 (DAZ associated protein 1)
- Zglp1 (zinc finger, GATA-like protein 1)
- Foxl2 (forkhead box L2)
